# TMED8

Organism: Homo sapiens
Source: miEAA, NPInter mature

microRNAs (21):
- hsa-miR-205-3p
- hsa-miR-542-3p
- hsa-miR-1323
- hsa-miR-4298
- hsa-miR-642a-5p
- hsa-miR-449a
- hsa-miR-519e-3p
- hsa-miR-877-3p
- hsa-miR-1287-5p
- hsa-miR-4283
- hsa-miR-449b-3p
- hsa-miR-515-3p
- hsa-miR-135a-5p
- hsa-miR-511-5p
- hsa-miR-135b-3p
- hsa-miR-218-1-3p
- hsa-miR-1207-3p
- hsa-miR-34c-3p
- hsa-miR-150-3p
- hsa-miR-34a-3p
- hsa-miR-544a
